Tay-Sachs disease
Mus musculus, Alliance of Genome Resources disease annotations

A GM2 gangliosidosis that is characterized onset in infancy of developmental retardation, followed by paralysis, dementia and blindness, with death in the second or third year of life and has material basis in homozygous or compound heterozygous mutation in the alpha subunit of the hexosaminidase A gene (HEXA) on chromosome 15q23.

Identifier: DOID:3320
Synonyms: amaurotic familial idiocy; B variant GM2 gangliosidosis; deficiency disease hexosaminidase A; Gangliosidosis G(M2), Type I; Gangliosidosis, GM2, type I (B variant); GM2-GANGLIOSIDE ACCUMULATION
Parent terms: is a GM2 gangliosidosis
Child terms with annotated genes: GM2 gangliosidosis, AB variant (1)
Evidence codes: IEA electronic annotation; TAS traceable author statement

Associated genes (1):
- Hexa (hexosaminidase A): implicated, TAS (Hexa<tm1Grv>) PMID:8789434; TAS (Hexa<tm1Rlp>) PMID:7937929; TAS (Hexa<tm1Cota>) PMID:8747922 | implicated via orthology, IEA based on HEXA (Hsa)

Further genes annotated to more specific terms (1):
Gm2a
